Organism: Canis lupus familiaris
Source: Gene Ontology annotations
Aspect: biological process
Evidence codes: IEA electronic annotation

Genes annotated directly: involved in, IEA (19):
ACVR1, ADAMTS19, BMPR1A, BMPR2, CITED2, HEY2, HEYL, NOG, NOTCH1, PROX1, SLIT3, SMAD4, SMAD7, SOX11, SOX4, TGFB2, TGFBR2, ZFPM1, ZFPM2

Further genes annotated to more specific terms (2):
BMP4 ID2

GO term: ventricular septum morphogenesis
The developmental process in which a ventricular septum is generated and organized. A ventricular septum is an anatomical structure that separates the lower chambers (ventricles) of the heart from one another.
Identifier: GO:0060412
Synonyms: interventricular septum morphogenesis
Parent terms: is a cardiac septum morphogenesis; part of ventricular septum development
Child terms with annotated genes: membranous septum morphogenesis (5); muscular septum morphogenesis (1)
